Organism: Caenorhabditis elegans
Source: Alliance of Genome Resources curated wild-type expression

Genes expressed here (30):
- ceh-20 (Homeobox protein ceh-20): (Nematoda Life Stage, in situ reporter) PMID:17084835
- lin-25 (Protein lin-25): (Nematoda Life Stage, immunohistochemistry) PMID:9806929
- egl-18 (Putative transcription factor egl-18): (Nematoda Life Stage, in situ reporter) PMID:14975731; (Nematoda Life Stage, in situ reporter) PMID:12399309
- mir-84 (ncRNA): (Nematoda Life Stage, in situ reporter) PMID:15766527
- cki-2 (Cyclin-dependent kinase inhibitor domain-containing protein): (Nematoda Life Stage, in situ reporter) PMID:19597327
- eor-2 (EOR-2): (Nematoda Life Stage, in situ reporter) PMID:12130541
- ect-2 (Protein ECT2): (Nematoda Life Stage, in situ reporter) PMID:16170304
- alx-1 (Apoptosis-linked gene 2-interacting protein X 1): (Nematoda Life Stage, in situ reporter) PMID:16236769
- smp-1 (Sema domain-containing protein;Semaphorin-1A): (Nematoda Life Stage, in situ reporter) PMID:15936335
- cwn-2 (Protein Wnt-2): (Nematoda Life Stage, in situ reporter) PMID:16930586
- daf-12 (Nuclear hormone receptor HR3;Nuclear hormone receptor family member daf-12): (Nematoda Life Stage, in situ reporter) PMID:10859169
- mab-5 (Homeobox protein mab-5): (Nematoda Life Stage, immunohistochemistry) PMID:8103754
- ddb-1 (DNA damage-binding protein 1): (Nematoda Life Stage, in situ reporter) PMID:17145765
- lst-5 (C2H2-type domain-containing protein): (Nematoda Life Stage, in situ reporter) PMID:28041904
- lin-17 (Frizzled-4): (Nematoda Life Stage, in situ reporter) PMID:8804313
- eor-1 (C2H2-type domain-containing protein;Zinc finger protein): (Nematoda Life Stage, in situ reporter) PMID:12130541
- eps-8 (SAM domain-containing protein;SH3 domain-containing protein): (Nematoda Life Stage, immunohistochemistry) PMID:16688213; (Nematoda Life Stage, in situ reporter) PMID:16688213
- cdf-1 (Cation diffusion facilitator family protein 1;Zinc transporter 1): (Nematoda Life Stage, in situ reporter) PMID:12015965
- sel-2 (Putative neurobeachin homolog): (Nematoda Life Stage, in situ reporter) PMID:17215302
- dab-1 (PID domain-containing protein): (Nematoda Life Stage, in situ reporter) PMID:14630941
- egl-17 (uncharacterized protein): (Nematoda Life Stage, in situ reporter) PMID:9463355
- plx-1 (Sema domain-containing protein): (Nematoda Life Stage, in situ reporter) PMID:11959816; (Nematoda Life Stage, in situ reporter) PMID:15936335
- dep-1 (Receptor-type tyrosine-protein phosphatase dep-1): (Nematoda Life Stage, in situ reporter) PMID:15901674
- let-765 (Protein strawberry notch homolog): (Nematoda Life Stage, in situ reporter) PMID:20230814
- lin-36 (Protein lin-36): (Nematoda Life Stage, in situ reporter) PMID:10393123
- vang-1 (Vang-like protein): (Nematoda Life Stage, in situ reporter) PMID:18724937
- mom-2 (Protein mom-2): (Nematoda Life Stage, in situ reporter) PMID:15369677; (Nematoda Life Stage, in situ reporter) PMID:16930586
- lin-12 (lin-12/Notch intracellular domain): (Nematoda Life Stage, in situ reporter) PMID:8647389
- dre-1 (F-box domain-containing protein;F-box protein dre-1): (Nematoda Life Stage, in situ reporter) PMID:17336909
- sur-2 (Mediator of RNA polymerase II transcription subunit 23): (Nematoda Life Stage, in situ reporter) PMID:7557379

Structure: P7.pap
post-embryonic cell of pedigree P7.pap
Identifier: WBbt:0007264
Parent terms: is a post-embryonic cell
